Organism: Homo sapiens
Source: miEAA, TransmiR Transcription factors precursor

microRNAs (2):
hsa-mir-145, hsa-mir-143

microRNA set: DDX6
